# WAY-628713

Organism: Homo sapiens
Source: Probes & Drugs

Targets (11):
- ALDH1A1 (aldehyde dehydrogenase 1 family member A1): biochemical pActivity 5.65
- ALOX12 (arachidonate 12-lipoxygenase, 12S type): biochemical pActivity 4.85
- ALOX15 (arachidonate 15-lipoxygenase): biochemical pActivity 5.1
- FFP: biochemical pActivity 5.05
- FTL (ferritin light chain): biochemical pActivity 4.3
- HPGD (15-hydroxyprostaglandin dehydrogenase): biochemical pActivity 4.8
- HSD17B10 (hydroxysteroid 17-beta dehydrogenase 10): biochemical pActivity 6.1
- PKM (pyruvate kinase M1/2): biochemical pActivity 4.4
- RORC (RAR related orphan receptor C): biochemical pActivity 4.6
- TGR: biochemical pActivity 5.5
- TSHR (thyroid stimulating hormone receptor): biochemical pActivity 5.2
